phosphatidylinositol transfer activity
Drosophila melanogaster, Gene Ontology annotations

Removes phosphatidylinositol from a membrane or a monolayer lipid particle, transports it through the aqueous phase while protected in a hydrophobic pocket, and brings it to an acceptor membrane or lipid particle.

Identifier: GO:0008526
Synonyms: phosphatidylinositol carrier activity
Parent terms: is a lipid transfer activity
Aspect: molecular function
Evidence codes: IBA biological aspect of ancestor; IDA direct assay; IEA electronic annotation; ISS sequence or structural similarity; NAS non-traceable author statement

Genes annotated directly (6):
- CG13893 (uncharacterized protein): enables, ISS
- CG32407 (uncharacterized protein): enables, ISS
- CG32485 (uncharacterized protein): enables, ISS; IBA
- rdgB (retinal degeneration B): enables, NAS PMID:11707492; IDA (part of phospholipid transport) PMID:22822086; IDA PMID:26203165; NAS PMID:8601298; 3 more
- rdgBbeta (rdgBbeta): enables, IEA; ISS; IBA
- vib (vibrator): enables, IEA; IBA
